Organism: Homo sapiens
Source: ChEA3 tissue library, fibroblast
Content: genes co-expressed with the factor in samples of this tissue

Co-expressed genes (300):
FANCI, RRM2, MKI67, MCM10, SMC2, WDR76, RAD51AP1, RRM1, KIF15, KIF4A, KIF11, NCAPH, KIF23, WDHD1, CDCA5, CENPN, NCAPD3, FAM111B, TPX2, CLSPN, GTSE1, DTL, TCF19, HJURP, EXO1,
EZH2, UHRF1, TOP2A, MELK, DNMT1, EXOSC9, CENPO, CENPI, ASF1B, BUB1B, HMGB2, RFC4, MCM4, NCAPG2, PRC1, POLQ, FEN1, NCAPG, CKAP2L, NEIL3, SHCBP1, CDC6, ECT2, CIP2A, PRIM1,
GINS1, RBL1, CEP55, ORC1, AURKB, TACC3, RFC3, PLK4, TICRR, CEP128, CENPU, KIF18B, CENPF, ANLN, STIL, KIF2C, SMC1A, MCM7, SKA1, POLD3, MCM3, CDCA8, RACGAP1, HASPIN, SMC4,
NUSAP1, PCNA, ATAD2, ERCC6L, CDC45, DHFR, POLA2, CDCA2, BRIP1, KNTC1, ESPL1, POLA1, MASTL, RFWD3, FANCA, CSE1L, TMPO, TOPBP1, HMMR, SKA3, KIF24, PRR11, HSP90AA1, TYMS, DNAJC9,
NEMP1, MCM6, E2F1, MYBL2, NUF2, MTHFD1, IQGAP3, NUCLEOLIN, DEK, TIMELESS, BLM, CCNA2, KIFC1, TUBA1B, ARHGAP11A, SUV39H1, LIG1, KIF14, USP1, SSRP1, INCENP, FAM111A, NCAPD2, NUP107, DIAPH3,
SACK1D, NSD2, MYO19, SUPT16H, NASP, ZNF367, CDC25A, SPAG5, KNL1, BUB1, MCM5, PKMYT1, RAD54L, NDC1, ZWINT, CKAP5, DONSON, HNRNPAB, PAICS, TRIP13, KIF22, ASPM, DEPDC1B, NUP50, SLF1,
UBE2T, KIF18A, KIF20B, TOP3A, TROAP, JPT2, BRCA2, RAD54B, RIBC2, NUP62, PSRC1, RBBP8, MND1, NOLC1, CDCA7L, CENPE, HELLS, MCMBP, GMPS, SGO2, H4C3, NDC80, GINS3, SPDL1, CCP110,
PA2G4, TRAIP, RNASEH2A, HNRNPA2B1, POC1A, CDC20, PSMC3IP, LMNB1, TUBB, NUP153, PLK1, RPA1, CTPS1, SPIN4, GJC1, CDK2, CCDC15, MCM2, GEN1, PARP2, CCDC77, CHAF1A, FBXO5, CDCA3, BARD1,
CDK1, ZWILCH, SUZ12, PPM1G, MTBP, RP11-22B23.1, FIGNL1, HSPD1, CCNF, DDX11, CCNE2, TTI1, HNRNPD, FANCG, TK1, CBX1, WDR62, HNRNPA3, POLE, DLGAP5, VRK1, CTCF, CDCA7, NUP188, HAUS6,
CDT1, EZR, CENPK, RMI1, MDC1, SRSF7, UBE2C, SRRM1, RFC5, RUMY3, NUP85, CEP85, KIF20A, CIT, CCT6A, CHTF18, WBP11, FBL, PSIP1, HIRIP3, DSN1, MIS18BP1, SPC24, FIRRM, DCK,
TCOF1, DEPDC1, GSTCD, CLN6, DDX46, TFDP1, CEP78, CKS1B, NUP155, FOXM1, DNA2, NPM1, KPNB1, SASS6, RUMY4, RECQL4, RTTN, H2AX, XRCC2, DDIAS, DDX12P, HNRNPA1, DIAPH1, ERLIN1, RFC2,
TEDC1, CDCA4, PHF19, ARHGAP11B, TUBGCP3, XRCC5, HNRNPH3, ILF3, AURKA, RAN, RP11-564D11.3, BRCA1, C21orf58, PBK, SLC43A3, NR2C2AP, DBF4, SYNCRIP, CBX5, HNRNPU, XPO5, CCT5, NAP1L4, NUP43, CEP72

Transcription factor: E2F8 (E2F transcription factor 8)
